Alopecia
Homo sapiens, Enrichr library GeDiPNet 2023

Set type: genes associated with a disease
Resource: http://gedipnet.bicnirrh.res.in/

Genes (277):
TWIST2, VSIG4, HLA-DQA1, PAX3, STAT4, C1R, WARS2-AS1, PARN, TSPEAR, SLC39A4, ABCC2, SSPN, RPL21, TBX15, SLITRK1, XPA, MMP1, IRAK1, CIROZ, MTX2, ZBED6, KRT81, MGP, HDAC9, ZC3H11A,
PPARG, PLEKHM1, PNPLA1, UROD, DSG4, KRT17, LMNA, ZBTB38, RBPJ, PERP, NIPAL4, ALOX12B, NRAS, TARDBP, WARS2, SRD5A2, SUPV3L1, EDNRA, CASZ1, ABHD5, FAF1, CTLA4, ACVR1, COL3A1, RHOA,
FZD2, OFCC1, KRT74, WNT10A, WNT5A, PIK3R1, PRKAR1A, ODC1, C1QA, PORCN, ALMS1, KRT16, GJB2, RNU4ATAC, COL18A1, JUP, BCL2, ERCC2, CRH, MBTPS2, TRPS1, ST3GAL4, TERC, RBM28, CASR,
PARP1, TGM1, MCCC2, MAPT, HRAS, HLCS, VGLL4, PRKACA, DKC1, FGF5, XPC, RIPK4, TSPEAR-AS1, FTL, BRD4, GJA1, EPS8L3, KRT83, LINC01995, PNPLA6, CTC1, HAUS7, AR, HLA-DRA, ROR2,
MAPT-AS1, PUDPP2, LGR4, VDR, SPPL2C, NOP10, CD28, HR, BTD, ZMPSTE24, HTRA1, NSF, DCLRE1C, NOTCH1, IL7R, SLC29A3, DDB2, MSN, WRAP53, FADS2, TP63, HULC, ABCA12, RAG1, LINC02745,
NUDT15, BRAF, SASH1, DPY30, ZNF462, HOXD-AS2, ALX4, TMEM74, ALOXE3, TNFRSF1B, PEX14, DVL3, KRAS, ARHGEF9, FAM111B, EBP, NECTIN1, ITGB6, ERCC4, LAMC2, IRF4, SETBP1, SLC30A2, CHD7, IQGAP1,
LINC00670, TERT, ZFP36, BMP2, SNRPE, KRT86, ATR, WNT6, AHSG, LSS, UBR1, EXOSC2, HLA-DRB1, GNA11, GJB6, ERCC3, MEMO1, THADA, ZFHX4-AS1, BTK, TTC27, TCF4, PRKD1, MRPS22, ABCD1,
LINC01494, DRAIC, LAMB3, SLC14A2, GJB3, NHP2, RUNX1, APCDD1, RAG2, RMRP, IL2RG, PEX7, HLA-DQB1, TRPV3, EXOC2, LPAR6, IL2RA, DCAF17, MTHFR, OFD1, TCF12, FGFR1, LAMA3, ERCC5, BCS1L,
RSPO2, STUB1, BBX, PRDM6, LINC01432, HFE, LIG4, NXN, PKP1, SPP1, TINF2, TNFRSF10A, AIRE, NANOGP9, ANTXR1, DLL4, EBF1, LINC00311, TWIST1, CLDN1, EDAR, RTEL1, OPHN1, TRMT11, USB1,
PTPN22, EDARADD, ARHGAP31, MKLN1, SOX18, PDGFA, SPAG17, AUTS2, KLF15, DVL1, FOXN1, DKK2, GJB4, FOXP3, GSE1, EOGT, AADACL2-AS1, TEX41, LRMDA, KLF8, FAM53B, COL7A1, KRT6B, CERS3, KRT6A,
DSP, PLEC, RORA, SMARCA2, NFKB2, LIPH, RORA-AS1, EIF3E, BTNL2, KRT85, MTND1P31, C2orf42, DOCK6, RECQL4, MKLN1-AS, UROS, IKBKG, SRRM1, ADA, LINC01681, KDSR, DUSP22, ZHX3, ZDHHC13, XDH,
RUNX3, RIN2
